GO term: Ndc80 complex
Species: Homo sapiens
Database: Gene Ontology annotations
Description: An essential outer kinetochore complex involved in the attachment of microtubule ends to the chromosomes during mitosis.
Identifier: GO:0031262
Synonyms: Nuf2-Ndc80 complex
Parent terms: is a protein-containing complex; part of outer kinetochore
Aspect: cellular component
Evidence codes: IBA biological aspect of ancestor; IDA direct assay; IEA electronic annotation; IPI physical interaction

Genes annotated directly (4):
- NDC80 (NDC80 kinetochore complex component): part of, IDA PMID:14699129; IPI PMID:18455984; IDA PMID:20819937; IEA; 1 more
- NUF2 (NUF2 component of NDC80 kinetochore complex): part of, IDA PMID:14699129; IPI PMID:18455984; IDA PMID:20819937; IEA; 1 more
- SPC24 (SPC24 component of NDC80 kinetochore complex): part of, IDA PMID:14699129; IPI PMID:18455984; IDA PMID:20819937; IBA
- SPC25 (SPC25 component of NDC80 kinetochore complex): part of, IDA PMID:14699129; IPI PMID:18455984; IDA PMID:20819937; IEA; 1 more
